microRNA set: positive regulation of mitotic cell cycle spindle assembly checkpoint (GO:0090267)
Species: Homo sapiens
Database: miEAA, GO Annotations indirect mature

microRNAs (322):
hsa-let-7a-2-3p, hsa-let-7a-5p, hsa-let-7b-5p, hsa-let-7e-5p, hsa-let-7g-3p, hsa-let-7i-5p, hsa-miR-1-3p, hsa-miR-101-3p, hsa-miR-10a-5p, hsa-miR-1180-3p, hsa-miR-122-5p, hsa-miR-1225-3p, hsa-miR-1226-3p, hsa-miR-1229-3p, hsa-miR-1233-3p, hsa-miR-124-3p, hsa-miR-1247-3p, hsa-miR-1248, hsa-miR-1252-3p, hsa-miR-125b-5p, hsa-miR-1262, hsa-miR-127-3p, hsa-miR-1273h-5p, hsa-miR-1277-5p, hsa-miR-1285-3p,
hsa-miR-1295b-5p, hsa-miR-1297, hsa-miR-1301-3p, hsa-miR-1323, hsa-miR-133a-5p, hsa-miR-135a-3p, hsa-miR-135a-5p, hsa-miR-135b-5p, hsa-miR-140-3p, hsa-miR-142-3p, hsa-miR-148a-3p, hsa-miR-149-3p, hsa-miR-149-5p, hsa-miR-150-5p, hsa-miR-155-5p, hsa-miR-16-5p, hsa-miR-181a-5p, hsa-miR-181b-5p, hsa-miR-181c-5p, hsa-miR-181d-5p, hsa-miR-182-5p, hsa-miR-1827, hsa-miR-183-3p, hsa-miR-185-5p, hsa-miR-188-3p,
hsa-miR-190a-3p, hsa-miR-1910-3p, hsa-miR-1911-5p, hsa-miR-1912-3p, hsa-miR-192-5p, hsa-miR-193b-3p, hsa-miR-195-5p, hsa-miR-203a-3p, hsa-miR-205-3p, hsa-miR-2053, hsa-miR-20a-5p, hsa-miR-2113, hsa-miR-214-3p, hsa-miR-215-5p, hsa-miR-216a-5p, hsa-miR-218-5p, hsa-miR-219a-2-3p, hsa-miR-219b-3p, hsa-miR-223-5p, hsa-miR-224-5p, hsa-miR-23b-3p, hsa-miR-24-1-5p, hsa-miR-24-2-5p, hsa-miR-24-3p, hsa-miR-2467-3p,
hsa-miR-25-3p, hsa-miR-26a-1-3p, hsa-miR-26a-2-3p, hsa-miR-26a-5p, hsa-miR-26b-5p, hsa-miR-28-5p, hsa-miR-299-3p, hsa-miR-30a-3p, hsa-miR-30a-5p, hsa-miR-30b-3p, hsa-miR-30c-5p, hsa-miR-30d-3p, hsa-miR-30e-3p, hsa-miR-3119, hsa-miR-3123, hsa-miR-3127-5p, hsa-miR-3135b, hsa-miR-3144-3p, hsa-miR-3148, hsa-miR-3150b-3p, hsa-miR-3187-5p, hsa-miR-3192-5p, hsa-miR-32-3p, hsa-miR-32-5p, hsa-miR-323a-5p,
hsa-miR-335-5p, hsa-miR-33a-3p, hsa-miR-34a-5p, hsa-miR-3606-3p, hsa-miR-3612, hsa-miR-3613-3p, hsa-miR-3622a-3p, hsa-miR-3622b-3p, hsa-miR-3622b-5p, hsa-miR-363-3p, hsa-miR-3652, hsa-miR-3662, hsa-miR-3663-3p, hsa-miR-367-3p, hsa-miR-3671, hsa-miR-3675-3p, hsa-miR-3689a-3p, hsa-miR-3689b-3p, hsa-miR-3689c, hsa-miR-369-3p, hsa-miR-3692-3p, hsa-miR-370-5p, hsa-miR-371b-3p, hsa-miR-374a-5p, hsa-miR-374b-5p,
hsa-miR-375-3p, hsa-miR-376a-3p, hsa-miR-376b-3p, hsa-miR-377-5p, hsa-miR-378a-5p, hsa-miR-378g, hsa-miR-3919, hsa-miR-3940-3p, hsa-miR-3943, hsa-miR-3977, hsa-miR-3978, hsa-miR-410-3p, hsa-miR-423-3p, hsa-miR-425-5p, hsa-miR-4257, hsa-miR-4261, hsa-miR-4282, hsa-miR-4297, hsa-miR-4306, hsa-miR-4307, hsa-miR-4311, hsa-miR-4314, hsa-miR-4328, hsa-miR-4426, hsa-miR-4428,
hsa-miR-4430, hsa-miR-4446-3p, hsa-miR-4452, hsa-miR-4465, hsa-miR-4467, hsa-miR-4469, hsa-miR-4470, hsa-miR-4484, hsa-miR-4486, hsa-miR-4490, hsa-miR-4491, hsa-miR-4492, hsa-miR-4498, hsa-miR-4514, hsa-miR-4536-5p, hsa-miR-455-3p, hsa-miR-4641, hsa-miR-4644, hsa-miR-4645-5p, hsa-miR-4647, hsa-miR-4651, hsa-miR-4657, hsa-miR-4662b, hsa-miR-4668-3p, hsa-miR-4668-5p,
hsa-miR-4673, hsa-miR-4677-3p, hsa-miR-4679, hsa-miR-4684-5p, hsa-miR-4689, hsa-miR-4691-5p, hsa-miR-4692, hsa-miR-4701-3p, hsa-miR-4703-3p, hsa-miR-4710, hsa-miR-4716-5p, hsa-miR-4721, hsa-miR-4728-5p, hsa-miR-4738-3p, hsa-miR-4756-3p, hsa-miR-4760-3p, hsa-miR-4762-5p, hsa-miR-4778-3p, hsa-miR-4778-5p, hsa-miR-4779, hsa-miR-4784, hsa-miR-4797-5p, hsa-miR-484, hsa-miR-485-5p, hsa-miR-490-3p,
hsa-miR-494-3p, hsa-miR-497-5p, hsa-miR-5001-5p, hsa-miR-5002-5p, hsa-miR-5003-5p, hsa-miR-5011-5p, hsa-miR-504-3p, hsa-miR-511-3p, hsa-miR-513a-3p, hsa-miR-513c-3p, hsa-miR-5189-5p, hsa-miR-520d-5p, hsa-miR-524-5p, hsa-miR-532-3p, hsa-miR-542-3p, hsa-miR-548aa, hsa-miR-548ac, hsa-miR-548aj-5p, hsa-miR-548an, hsa-miR-548ap-3p, hsa-miR-548az-5p, hsa-miR-548bb-3p, hsa-miR-548c-3p, hsa-miR-548d-3p, hsa-miR-548f-5p,
hsa-miR-548g-5p, hsa-miR-548h-3p, hsa-miR-548n, hsa-miR-548o-3p, hsa-miR-548t-3p, hsa-miR-548t-5p, hsa-miR-548u, hsa-miR-548x-5p, hsa-miR-548z, hsa-miR-552-3p, hsa-miR-554, hsa-miR-555, hsa-miR-5580-3p, hsa-miR-5581-5p, hsa-miR-5584-5p, hsa-miR-5681b, hsa-miR-5683, hsa-miR-5692b, hsa-miR-5692c, hsa-miR-5696, hsa-miR-5700, hsa-miR-574-5p, hsa-miR-579-3p, hsa-miR-605-5p, hsa-miR-6075,
hsa-miR-6076, hsa-miR-6077, hsa-miR-6086, hsa-miR-612, hsa-miR-6134, hsa-miR-615-3p, hsa-miR-636, hsa-miR-646, hsa-miR-6499-3p, hsa-miR-650, hsa-miR-6500-3p, hsa-miR-6507-3p, hsa-miR-6511a-3p, hsa-miR-6511a-5p, hsa-miR-6511b-3p, hsa-miR-6516-5p, hsa-miR-652-3p, hsa-miR-664a-3p, hsa-miR-664b-3p, hsa-miR-668-3p, hsa-miR-6721-5p, hsa-miR-6736-5p, hsa-miR-6746-3p, hsa-miR-6748-5p, hsa-miR-6749-3p,
hsa-miR-6750-5p, hsa-miR-6765-3p, hsa-miR-6768-3p, hsa-miR-6769a-5p, hsa-miR-6769b-5p, hsa-miR-6770-3p, hsa-miR-6776-3p, hsa-miR-6779-5p, hsa-miR-6780a-5p, hsa-miR-6784-3p, hsa-miR-6785-5p, hsa-miR-6789-3p, hsa-miR-6792-3p, hsa-miR-6792-5p, hsa-miR-6797-3p, hsa-miR-6799-5p, hsa-miR-6807-5p, hsa-miR-6822-5p, hsa-miR-6823-5p, hsa-miR-6847-3p, hsa-miR-6858-5p, hsa-miR-6860, hsa-miR-6862-3p, hsa-miR-6867-5p, hsa-miR-6875-3p,
hsa-miR-6880-5p, hsa-miR-6883-5p, hsa-miR-6884-5p, hsa-miR-6890-3p, hsa-miR-708-5p, hsa-miR-7106-5p, hsa-miR-7161-5p, hsa-miR-762, hsa-miR-765, hsa-miR-766-5p, hsa-miR-7851-3p, hsa-miR-8081, hsa-miR-8485, hsa-miR-875-5p, hsa-miR-876-3p, hsa-miR-889-3p, hsa-miR-92a-3p, hsa-miR-92b-3p, hsa-miR-93-5p, hsa-miR-936, hsa-miR-944, hsa-miR-9500
